Organism: Rattus norvegicus
Source: Gene Ontology annotations
Aspect: cellular component
Evidence codes: IEA electronic annotation; ISO sequence orthology

Genes annotated directly (3):
- Ska3 (spindle and kinetochore associated complex subunit 3): part of, IEA; ISO
- Ska2 (spindle and kinetochore associated complex subunit 2): part of, ISO
- Ska1 (spindle and kinetochore associated complex subunit 1): part of, IEA; ISO

GO term: SKA complex
An outer kinetochore complex involved in the attachment of microtubule ends to the chromosomes during mitosis. In humans, it contains the subunits SKA1, SKA2 and SKA3.
Identifier: GO:0170027
Synonyms: SKA1 complex
Parent terms: is a protein-containing complex; part of outer kinetochore
